Organism: Homo sapiens
Source: Enrichr library Rummagene kinases
Set type: gene sets mined from supplementary tables of open-access papers
Resource: https://rummagene.com/

Genes (41):
ACIN1, ADAM33, ARPC1A, BIN3, CDK10, CENPU, CTDSP2, DGLUCY, DUSP2, FXYD5, GOLM1, GREM2, GTPBP1, HMMR, ICAM1, ING5, KLF13, KPNA2, MIS18A, MRGPRF, MYO19, NEK3, NEK8, NOP56, PAXIP1,
PCLAF, PHC2, PLXNB2, RBFOX2, SAFB2, SHMT1, SMN1, SMN2, SPNS3, SREBF2, TFIP11, TRABD, TRH, TRIM65, TUBA1C, ZNF414

Set: PMC3702285-cddis2013211x6.pdf-93-CSNK1E CSNK1E
Study: PMC3702285
